# ZNF793 (zinc finger protein 793)

Organism: Homo sapiens
Source: ChEA3 tissue library, cervix
Content: genes co-expressed with the factor in samples of this tissue

Co-expressed genes (300):
SPN, ZNF713, USHBP1, FAM221A, RAB21, SAG, C2orf81, TTC7B, ZNF430, GTF2IRD2, ZNF490, GLB1L3, NMNAT1, SLC7A7, ANKRD44, ZNF382, ZNF843, RASGRP3, IGHVII-30-43, CDKAL1, ZNF788P, PABIR3, ZC3H12D, RCSD1, ITIH5,
CALCRL, CYP1A2, SH2D3A, TMEM106A, CATSPERG, CCDC30, SLC11A1, GEMIN6, FBXO27, XKR9, ZNF665, ZNF383, HAMP, TMEM130, ZNF567, SIGLEC10, NPFFR1, TNFRSF9, RP11-586D19.1, TCF23, MR1, LAIR1, ZNF273, LRRC57, TSLIG3C,
SVOP, PDCD6IPP2, SLC24A4, AP4S1, MYO9A, XPNPEP3, IKZF3, REXO1L1P, SENP7, DISP2, MKNK1, TMEM266, ZNF429, TRIM13, USP8, CHST5, PCDHA5, ATAD3C, C2orf92, SCARF1, LYPD5, OPRD1, PTPN2, RP11-113I24.1, VAV1,
BCL2L14, P2RX4, LILRA6, LIPT1, ZNF554, UBXN2A, SLC9A4, SPINK9, ST18, FGD4, WDR17, ZNF556, BAZ2B, SLC4A8, FCN1, ABHD1, TSPAN10, RPLP0P2, ENTPD1, DLEC1, SYNE4, BTBD19, HLA-DQA1, SLC51A, RUBCN,
SLC60A1, CFAP97D1, RRN3P1, PDGFA, ZNF527, PPM1K, ZNF674, LIMS1, FCAR, CCL5, AC073055.2, ZBTB8B, ATP6V0D2, ARHGAP15, RHOH, SPIB, LIN28A, CD48, HINFP, SNX22, PGM5P2, Z97634.3, CXCL14, SERPINB9, ATP1A4,
MRPL57, CD209, IPO5P1, TLR10, PKNOX1, CTSS, INIP, NEUROD2, DOCK8, TSLIG1, GPR65, IGSF6, CD28, RPS6KA5, CLEC4E, CTD-2521M24.4, CD36, MYO1F, MAFF, ZNF506, PRSS27, GPR85, ZNF90, TLR2, MCF2L2,
CD53, RUNX3, UPB1, CLEC7A, PTPRC, RILPL2, LCP1, BNIP3P37, SCLT1, ASPA, PLA2G4C, SLC16A10, ARHGDIB, TBXAS1, WDR31, ITGAX, LY96, PECAM1, RP5-1000K24.2, FCRL2, DDX25, GMFG, KCNJ6, FAM177A1, PSTPIP1,
EVI2A, TMSB4XP4, RP11-44F14.1, SINHCAFP3, ZNF26, NAIP, ZPR1, NCF2, FCGR2B, LYZ, FCGR3A, BMPR1B, A1BG, RSPH3, ZNF253, DNAAF1, AQP9, KCNG4, PLEK, RPS6P20, RNASE6, CD84, PTPRE, CYTIP, CPPED1,
RPL3P4, TRIM73, ITK, AC111200.2, AIF1, ZNF583, BCL2L15, KCNJ2, RP11-382D8.5, TET2, PKD1L2, KCNJ15, SP140L, ZEB2, LRRC69, TYROBP, MEFV, EFCAB12, E2F3P2, ZNF568, PLAUR, CYP20A1, IL1B, C3orf62, C9orf72,
GABPB2, TREM1, MAP3K13, AL353898.1, CRYZL1, MGAT4A, SELENOK, ALDH2, TNFSF14, AMD1P4, ZNF969P, BST1, SCAPER, GPR183, MITD1, GPR84, EYA3, CCL22, ARHGAP25, TMEM213, PIK3AP1, CYTH4, CCNH, FERMT3, BCL2A1,
IL7R, LCP2, ZNF766, IAH1, LY86, CAPS, ELOC, CSTA, ZDHHC24, ZNF345, RIT1, ALG11, ATG10, REL, S100A12, ZNHIT1, APOBEC3G, ANXA4, NLRP3, SAR1B, FPR3, CTB-63M22.1, PTAFR, CARD16, SLC30A4,
ACBD7, SCIMP, GTF2H5, LCMT2, TBCCD1, PIK3R5, ZNG1E, DDX50P1, AC090498.1, RP11-771F20.1, LAMTOR3, ST8SIA4, FGL2, CKLF-CMTM1, RP11-691N7.6, CD300E, KCNA7, CCDC90B, C8orf34, FPR1, CGAS, PAK3, HLA-DMA, G0S2, CARD8
